MAFB (MAF bZIP transcription factor B)
Homo sapiens, ChEA3 tissue library, pancreas

Content: genes co-expressed with the factor in samples of this tissue

Co-expressed genes (300):
PCSK2, KCNK16, RASGRF1, SCG3, SYT7, PLCXD3, HADH, RTL5, CD200, SLC7A8, ANKH, LDLRAP1, CASR, SLC30A8, SH3GL2, TSPAN7, VPS37A, MAP6, SNAP91, ADCY1, PTPRN, SCGN, KIF5C, PTPRN2, ABCC8,
CERK, RTN1, ACVR1C, ERO1B, G6PC2, NRCAM, GLP1R, TMEM63C, UBE2QL1, ELAPOR1, HEPACAM2, GNG2, WSCD2, APH1B, INA, EDARADD, PPP3CB, GPR148, CPLX2, ENTPD3, GAD2, C3orf80, RCAN2, SYT13, CACNA2D2,
SMAD9, SGCB, GNAO1, MYO1D, CNTN4, CDIP1, PTGDR2, CELF3, PDE8B, CALM1, C14orf132, NDFIP1, TMEM179, TMCC3, PARM1, FAR2P2, MOB1B, GNAS, EPB41L3, CRMP1, NEUROD1, CREBL2, PGRMC2, PAX6, INSM1,
SLC4A10, FAM222A, TPD52, TUSC3, SCG2, SLC8A2, AMACR, BACE1, SYBU, CYYR1, RAB9B, MXRA7, ISL1, SLC4A8, TSHZ1, SLC16A9, SYN1, CDH22, ATP6V1B2, ST8SIA3, CNIH2, KCNJ11, SLC25A53, GALNT8, TRIQK,
USP41P, MAN1A1, MEIS2, MAPRE3, NEURL1, TUNAR, LRRTM3, FOXO1, RXFP3, ATP2A3, SCAMP5, KCNMA1, FMN2, ATP6V0A1, PLAGL1, JAKMIP1, MAN1C1, SLC25A34, KCNH2, DACH1, APLP1, PREPL, SLC16A12, TCTA, SMARCA2,
NOL4, TMX4, UNC13A, SNX29, STMN2, B3GALT2, PNMA1, RAP1GAP2, SURF4, RCAN3, ACLY, NAP1L5, GLRA1, PCDHGA2, CIROZ, MTUS2, QPCT, ITFG1, AL049829.1, TMEM196, CD99L2, UCN3, CPNE4, DIRAS2, MADD,
GNG4, AMIGO1, STXBP1, TERF2IP, HAO1, HCFC2, SMPD1, OTULINL, MEGF9, ZCCHC18, CLCN4, JAZF1, NKX2-2, GRSF1, TSPYL5, DNAJC6, CHST9, SLC2A2, LRP11, SEC11C, TMOD2, PDX1, QDPR, SLC6A17, RUNDC3A,
NKX6-1, CBLN4, MGAT4A, OCIAD1, CHGB, SSTR1, ALDH1A1, SEPTIN3, MYT1, HS6ST3, RAB3C, PPP1R1A, SIK2, MAFA, BCL2L2, MTMR7, SYT11, CHRNB2, ATP6AP2, ENPP2, PABIR1, CERS6, CHN1, CAPN13, SCARB2,
CACNG5, SLC38A4, CDK5R1, HOOK1, UBXN4, MARCHF8, TRPM3, PAPSS2, TSPAN2, KLHDC8A, ITM2B, GGA2, GPR27, SPRYD3, GCG, ATP6AP1, SGPP2, LMBRD1, SSTR3, ELMO1, HMGCLL1, IQSEC3, KCNMB2, NAA20, GABRB3,
CYP2U1, RGS9, ARNT2, ZMYND11, PGBD5, PGR, NAP1L3, MAP3K15, TMEM59, OLFM2, TXNDC11, GLT8D2, ZHX1, FAM174B, KIF13A, CYB561D1, KCNK3, RCBTB2, DIP2C, IL4, CNRIP1, SCRT1, ELAVL4, SLC7A2, PPM1L,
ANKRD34C, EPM2AIP1, SNAP25, SESN1, SVOP, OLIG3, HDHD2, TSPYL4, RP11-554D14.2, SDC2, NAP1L2, NFASC, VWA5A, KIAA0408, TMEM178B, BMI1, ROBO2, ERLEC1, IDS, ANXA7, GPR119, PNMA2, KLHL42, PARVB, HAPLN4,
RXRG, WI2-1896O14.1, MRFAP1, PFKFB2, TTC8, SLC29A4, BMPR1AP2, NAPB, HTR1F, ARL15, RIN2, CFC1, SEMA5A, NPTN, TRIM9, LIMCH1, SHISA6, UBL3, ARMCX3, CLU, CD99, TTC39A, FFAR1, LINGO2, ZHX3
